methylmalonic aciduria and homocystinuria type cblC
Danio rerio, Alliance of Genome Resources disease annotations

A methylmalonic acidemia that has material basis in deficiency in synthesis of both AdoCbl and MeCbl (cblC) and is characterized by decreased levels of the coenzymes adenosylcobalamin (AdoCbl) and methylcobalamin (MeCbl), which results in decreased activity of the respective enzymes methylmalonyl-CoA mutase.

Identifier: DOID:0050715
Synonyms: cobalamin C deficiency; COBALAMIN C DISEASE; cobalamin-C methylmalonic acidemia and homocystinuria; MAHCC; methylmalonic acidemia and homocystinuria, cblC type; methylmalonic aciduria and homocystinuria, vitamin B12-responsive
Parent terms: is a vitamin B12 deficiency; is a digenic disease; is a Methylmalonic Aciduria and Homocystinuria
Evidence codes: IEA electronic annotation; TAS traceable author statement

Associated genes (3):
- thap11 (THAP domain containing 11): implicated via orthology, IEA based on Thap11 (Mmu)
- prdx1 (peroxiredoxin 1): implicated via orthology, IEA based on PRDX1 (Hsa)
- mmachc (metabolism of cobalamin associated C): implicated, TAS (hg13) PMID:37167860 | implicated via orthology, IEA based on MMACHC (Hsa), Mmachc (Mmu)
